# migraine

Organism: Saccharomyces cerevisiae S288C
Source: Alliance of Genome Resources disease annotations
Evidence codes: IEA electronic annotation

A brain disease that is characterized by moderate to severe headaches, nausea, extreme sensitivity to light and sound and intense unilaterial throbbing or pulsing.

Associated genes (7):
- CCH1 (calcium channel protein CCH1): implicated via orthology, IEA based on unc-2 (Cel)
- BNI4 (Bni4p): implicated via orthology, IEA based on PHACTR1 (Hsa)
- YVC1 (Yvc1p): implicated via orthology, IEA based on TRPV1 (Hsa)
- FMS1 (polyamine oxidase): implicated via orthology, IEA based on MAOA (Hsa)
- MET13 (methylenetetrahydrofolate reductase (NAD(P)H) MET13): implicated via orthology, IEA based on MTHFR (Hsa)
- MET12 (methylenetetrahydrofolate reductase (NAD(P)H) MET12): implicated via orthology, IEA based on MTHFR (Hsa)
- FZO1 (mitofusin): marker via orthology, IEA based on Mfn1 (Rno)

Further genes annotated to more specific terms (5):
- ERR2 (phosphopyruvate hydratase ERR2)
- ERR1 (phosphopyruvate hydratase ERR1)
- ENO2 (phosphopyruvate hydratase ENO2)
- ERR3 (phosphopyruvate hydratase ERR3)
- ENO1 (phosphopyruvate hydratase ENO1)

Identifier: DOID:6364
Synonyms: abdominal migraine; abdominal migraines; acute confusional migraine; acute confusional migraines; cervical migraine syndrome; cervical migraine syndromes
Parent terms: is a Primary Headache Disorders
Child terms with annotated genes: migraine with aura (4); migraine without aura (5)
